Organism: Mus musculus
Source: miEAA, GO Annotations indirect mature

microRNAs (105):
mmu-let-7b-5p, mmu-let-7d-5p, mmu-miR-103-3p, mmu-miR-1192, mmu-miR-124-3p, mmu-miR-124-5p, mmu-miR-1264-3p, mmu-miR-126a-5p, mmu-miR-128-3p, mmu-miR-129-5p, mmu-miR-136-5p, mmu-miR-137-3p, mmu-miR-139-5p, mmu-miR-145a-5p, mmu-miR-146a-3p, mmu-miR-146a-5p, mmu-miR-146b-5p, mmu-miR-149-5p, mmu-miR-155-5p, mmu-miR-15a-5p, mmu-miR-17-5p, mmu-miR-181a-5p, mmu-miR-185-5p, mmu-miR-186-5p, mmu-miR-188-5p,
mmu-miR-1912-3p, mmu-miR-19b-3p, mmu-miR-1a-3p, mmu-miR-200a-3p, mmu-miR-200b-3p, mmu-miR-202-3p, mmu-miR-202-5p, mmu-miR-203-5p, mmu-miR-204-5p, mmu-miR-206-3p, mmu-miR-208a-3p, mmu-miR-208a-5p, mmu-miR-210-3p, mmu-miR-219a-5p, mmu-miR-21a-5p, mmu-miR-223-3p, mmu-miR-24-3p, mmu-miR-26a-5p, mmu-miR-297a-5p, mmu-miR-298-5p, mmu-miR-301b-3p, mmu-miR-3078-5p, mmu-miR-3097-5p, mmu-miR-30e-5p, mmu-miR-3102-5p,
mmu-miR-323-3p, mmu-miR-323-5p, mmu-miR-324-3p, mmu-miR-340-5p, mmu-miR-343, mmu-miR-344d-3p, mmu-miR-344e-3p, mmu-miR-3473c, mmu-miR-34a-3p, mmu-miR-34a-5p, mmu-miR-34b-5p, mmu-miR-34c-5p, mmu-miR-362-5p, mmu-miR-369-3p, mmu-miR-370-3p, mmu-miR-374b-5p, mmu-miR-380-3p, mmu-miR-3963, mmu-miR-3971, mmu-miR-410-3p, mmu-miR-425-5p, mmu-miR-434-3p, mmu-miR-449a-5p, mmu-miR-449b, mmu-miR-449c-5p,
mmu-miR-450a-5p, mmu-miR-466d-5p, mmu-miR-466f-3p, mmu-miR-466i-5p, mmu-miR-466k, mmu-miR-466l-3p, mmu-miR-466l-5p, mmu-miR-467f, mmu-miR-495-3p, mmu-miR-499-5p, mmu-miR-5046, mmu-miR-5110, mmu-miR-532-3p, mmu-miR-541-5p, mmu-miR-666-3p, mmu-miR-669a-3-3p, mmu-miR-669a-3p, mmu-miR-669f-3p, mmu-miR-669o-3p, mmu-miR-670-5p, mmu-miR-680, mmu-miR-687, mmu-miR-690, mmu-miR-709, mmu-miR-712-5p,
mmu-miR-742-3p, mmu-miR-758-3p, mmu-miR-7b-5p, mmu-miR-9-5p, mmu-miR-99b-5p

microRNA set: oligodendrocyte differentiation (GO:0048709)
